Set: PMC4501087-12967 2015 596 MOESM1 ESM.pdf-0-ELF4 ELF4
Species: Homo sapiens
Database: Enrichr library Rummagene transcription factors
Study: PMC4501087
Set type: gene sets mined from supplementary tables of open-access papers
Resource: https://rummagene.com/

Genes (51):
- FANCG (FA complementation group G)
- FH (fumarate hydratase)
- EPS15 (epidermal growth factor receptor pathway substrate 15)
- FBXO11 (F-box protein 11)
- NUTM2A (NUT family member 2A)
- FGFR1 (fibroblast growth factor receptor 1)
- ELN (elastin)
- FANCC (FA complementation group C)
- ACSL6 (acyl-CoA synthetase long chain family member 6)
- NUTM2G (NUT family member 2G)
- ERG (ETS transcription factor ERG)
- ETV1 (ETS variant transcription factor 1)
- FANCE (FA complementation group E)
- ERC1 (ELKS/RAB6-interacting/CAST family member 1)
- FIP1L1 (factor interacting with PAPOLA and CPSF1)
- NUTM2B (NUT family member 2B)
- ETV4 (ETS variant transcription factor 4)
- TENT5C (terminal nucleotidyltransferase 5C)
- FANCA (FA complementation group A)
- NUTM2D (NUT family member 2D)
- FHIT (fragile histidine triad diadenosine triphosphatase)
- EZH1 (enhancer of zeste 1 polycomb repressive complex 2 subunit)
- FCGR2A (Fc gamma receptor IIa)
- ELL (elongation factor for RNA polymerase II)
- FANCF (FA complementation group F)
- EZR (ezrin)
- EP300 (EP300 lysine acetyltransferase)
- FGFR3 (fibroblast growth factor receptor 3)
- ETV5 (ETS variant transcription factor 5)
- ERBB2 (erb-b2 receptor tyrosine kinase 2)
- ERCC5 (ERCC excision repair 5, endonuclease)
- EZH2 (enhancer of zeste 2 polycomb repressive complex 2 subunit)
- FANCD2 (FA complementation group D2)
- MECOM (MDS1 and EVI1 complex locus)
- NUTM2F (NUT family member 2F)
- FCGR2C (Fc gamma receptor IIc (gene/pseudogene))
- ETV6 (ETS variant transcription factor 6)
- NUTM2E (NUT family member 2E)
- ELK4 (ETS transcription factor ELK4)
- ERCC4 (ERCC excision repair 4, endonuclease catalytic subunit)
- ERCC3 (ERCC excision repair 3, TFIIH core complex helicase subunit)
- ERCC2 (ERCC excision repair 2, TFIIH core complex helicase subunit)
- EML4 (EMAP like 4)
- FGFR2 (fibroblast growth factor receptor 2)
- CEP43 (centrosomal protein 43)
- FCGR2B (Fc gamma receptor IIb)
- FBXW7 (F-box and WD repeat domain containing 7)
- EXT1 (exostosin glycosyltransferase 1)
- EXT2 (exostosin glycosyltransferase 2)
- EWSR1 (EWS RNA binding protein 1)
- FEV (FEV transcription factor, ETS family member)
